Organism: Mus musculus
Source: TransmiR v3, ChIP-seq

Level 1: binding at a predicted promoter (182):
mmu-mir-101a mmu-mir-101c mmu-mir-106b mmu-mir-10a mmu-mir-10b mmu-mir-12178 mmu-mir-12180 mmu-mir-12185 mmu-mir-12186 mmu-mir-12187 mmu-mir-12188 mmu-mir-12191 mmu-mir-12192 mmu-mir-12193 mmu-mir-12196 mmu-mir-12197 mmu-mir-12201 mmu-mir-12202 mmu-mir-1231 mmu-mir-125b-1 mmu-mir-125b-2 mmu-mir-129-2 mmu-mir-129b mmu-mir-132 mmu-mir-138-2
mmu-mir-151 mmu-mir-15b mmu-mir-16-2 mmu-mir-1668 mmu-mir-17 mmu-mir-1893 mmu-mir-18a mmu-mir-1902 mmu-mir-1903 mmu-mir-1934 mmu-mir-1941 mmu-mir-1942 mmu-mir-1945 mmu-mir-1946b mmu-mir-1948 mmu-mir-1954 mmu-mir-1962 mmu-mir-1963 mmu-mir-196a-1 mmu-mir-1970b mmu-mir-1970c mmu-mir-1982 mmu-mir-199b mmu-mir-19a mmu-mir-19b-1
mmu-mir-204 mmu-mir-20a mmu-mir-212 mmu-mir-216a mmu-mir-217 mmu-mir-21c mmu-mir-22 mmu-mir-23a mmu-mir-23b mmu-mir-24-1 mmu-mir-24-2 mmu-mir-25 mmu-mir-26b mmu-mir-27a mmu-mir-27b mmu-mir-2861 mmu-mir-28a mmu-mir-3057 mmu-mir-3073b mmu-mir-3074-2 mmu-mir-3081 mmu-mir-3083b mmu-mir-3088 mmu-mir-3089 mmu-mir-3093
mmu-mir-3100 mmu-mir-3154 mmu-mir-326 mmu-mir-33 mmu-mir-330 mmu-mir-338 mmu-mir-3471-1 mmu-mir-3473e mmu-mir-34a mmu-mir-350 mmu-mir-365-2 mmu-mir-3960 mmu-mir-3971 mmu-mir-466j mmu-mir-484 mmu-mir-5046 mmu-mir-5104b mmu-mir-5113 mmu-mir-5118 mmu-mir-5119 mmu-mir-5129 mmu-mir-5130 mmu-mir-5135 mmu-mir-5136 mmu-mir-5620
mmu-mir-5623 mmu-mir-5624 mmu-mir-5627 mmu-mir-615 mmu-mir-6236 mmu-mir-6347 mmu-mir-6361 mmu-mir-6365 mmu-mir-6374 mmu-mir-6376 mmu-mir-6386 mmu-mir-6398 mmu-mir-6546 mmu-mir-670 mmu-mir-6769b mmu-mir-688 mmu-mir-6896 mmu-mir-6912 mmu-mir-6914 mmu-mir-6915 mmu-mir-6921 mmu-mir-6922 mmu-mir-6927 mmu-mir-6928 mmu-mir-6931
mmu-mir-6933 mmu-mir-6939 mmu-mir-695 mmu-mir-6953 mmu-mir-6956 mmu-mir-6957 mmu-mir-6960 mmu-mir-6961 mmu-mir-6963 mmu-mir-6974 mmu-mir-6977 mmu-mir-698 mmu-mir-6987 mmu-mir-6992 mmu-mir-700 mmu-mir-7001 mmu-mir-7004 mmu-mir-7011 mmu-mir-7012 mmu-mir-7013 mmu-mir-7023 mmu-mir-7025 mmu-mir-7035 mmu-mir-7043 mmu-mir-7047
mmu-mir-7057 mmu-mir-7059 mmu-mir-706 mmu-mir-7077 mmu-mir-7078 mmu-mir-7079 mmu-mir-7084 mmu-mir-7085 mmu-mir-7086 mmu-mir-7087 mmu-mir-7093 mmu-mir-7118 mmu-mir-7119 mmu-mir-7212 mmu-mir-7226 mmu-mir-7227 mmu-mir-7651 mmu-mir-7653 mmu-mir-7667 mmu-mir-7671 mmu-mir-7676-1 mmu-mir-7679 mmu-mir-8096 mmu-mir-8099-1 mmu-mir-8110
mmu-mir-8119 mmu-mir-8120 mmu-mir-9-1 mmu-mir-92a-1 mmu-mir-92b mmu-mir-93 mmu-mir-9768

Level 2: binding at a promoter supported by high-throughput data (216):
mmu-let-7a-2, mmu-let-7f-2, mmu-let-7g, mmu-mir-100, mmu-mir-101b, mmu-mir-103-1, mmu-mir-103-2, mmu-mir-1192, mmu-mir-1306, mmu-mir-143, mmu-mir-145a, mmu-mir-146a, mmu-mir-146b, mmu-mir-147, mmu-mir-148b, mmu-mir-155, mmu-mir-15a, mmu-mir-16-1, mmu-mir-1843b, mmu-mir-186, mmu-mir-1894, mmu-mir-191, mmu-mir-1929, mmu-mir-1930, mmu-mir-1931,
mmu-mir-1943, mmu-mir-1950, mmu-mir-1956, mmu-mir-1960, mmu-mir-1964, mmu-mir-199a-1, mmu-mir-199a-2, mmu-mir-1b, mmu-mir-207, mmu-mir-214, mmu-mir-219b, mmu-mir-21a, mmu-mir-223, mmu-mir-26a-2, mmu-mir-29a, mmu-mir-29b-1, mmu-mir-29b-2, mmu-mir-29c, mmu-mir-301a, mmu-mir-3061, mmu-mir-3064, mmu-mir-3066, mmu-mir-3069, mmu-mir-3077, mmu-mir-3084-1,
mmu-mir-3084-2, mmu-mir-3091, mmu-mir-3094, mmu-mir-3098, mmu-mir-30c-1, mmu-mir-30d, mmu-mir-30e, mmu-mir-3101, mmu-mir-3112, mmu-mir-3113, mmu-mir-320, mmu-mir-331, mmu-mir-339, mmu-mir-342, mmu-mir-343, mmu-mir-3473d, mmu-mir-3473g, mmu-mir-3535, mmu-mir-3569, mmu-mir-3572, mmu-mir-3618, mmu-mir-3620, mmu-mir-423, mmu-mir-425, mmu-mir-455,
mmu-mir-5103, mmu-mir-5106, mmu-mir-5116, mmu-mir-5121, mmu-mir-5122, mmu-mir-5123, mmu-mir-5124a, mmu-mir-5125, mmu-mir-5134, mmu-mir-546, mmu-mir-5617, mmu-mir-5618, mmu-mir-5619, mmu-mir-5621, mmu-mir-5622, mmu-mir-6335, mmu-mir-6345, mmu-mir-6359, mmu-mir-6368, mmu-mir-6371, mmu-mir-6391, mmu-mir-6418, mmu-mir-6541, mmu-mir-664, mmu-mir-677,
mmu-mir-682, mmu-mir-6897, mmu-mir-6898, mmu-mir-6900, mmu-mir-6902, mmu-mir-6905, mmu-mir-6907, mmu-mir-6910, mmu-mir-6911, mmu-mir-6913, mmu-mir-6916, mmu-mir-692-1, mmu-mir-692-2, mmu-mir-692-3, mmu-mir-6929, mmu-mir-693, mmu-mir-6936, mmu-mir-6943, mmu-mir-6946, mmu-mir-6948, mmu-mir-6951, mmu-mir-6952, mmu-mir-6954, mmu-mir-6958, mmu-mir-6959,
mmu-mir-6965, mmu-mir-6966, mmu-mir-6967-1, mmu-mir-6967-2, mmu-mir-697, mmu-mir-6970, mmu-mir-6971, mmu-mir-6972, mmu-mir-6975, mmu-mir-6978, mmu-mir-6979, mmu-mir-6983, mmu-mir-6984, mmu-mir-6986, mmu-mir-6988, mmu-mir-6990, mmu-mir-6994, mmu-mir-6995, mmu-mir-6997, mmu-mir-6998, mmu-mir-6999, mmu-mir-7002, mmu-mir-7008, mmu-mir-7015, mmu-mir-702,
mmu-mir-7021, mmu-mir-7022, mmu-mir-7024, mmu-mir-7026, mmu-mir-7027, mmu-mir-7028, mmu-mir-7029, mmu-mir-7030, mmu-mir-7034, mmu-mir-7036a, mmu-mir-7036b, mmu-mir-7037, mmu-mir-7038, mmu-mir-704, mmu-mir-7040, mmu-mir-7042, mmu-mir-7049, mmu-mir-7052, mmu-mir-7053, mmu-mir-7054, mmu-mir-7058, mmu-mir-7061, mmu-mir-7064, mmu-mir-7065, mmu-mir-7068,
mmu-mir-7069, mmu-mir-707, mmu-mir-7070, mmu-mir-7081, mmu-mir-7082, mmu-mir-7089, mmu-mir-709, mmu-mir-7090, mmu-mir-7091, mmu-mir-7115, mmu-mir-719, mmu-mir-7224, mmu-mir-7235, mmu-mir-7237, mmu-mir-7647, mmu-mir-7648, mmu-mir-7649, mmu-mir-7652, mmu-mir-7663, mmu-mir-7665, mmu-mir-7669, mmu-mir-7670, mmu-mir-7672, mmu-mir-7674, mmu-mir-7675,
mmu-mir-7676-2, mmu-mir-7682, mmu-mir-7683, mmu-mir-7a-1, mmu-mir-8092, mmu-mir-8093, mmu-mir-8094, mmu-mir-8097, mmu-mir-8098, mmu-mir-8102, mmu-mir-8108, mmu-mir-8112, mmu-mir-8115, mmu-mir-877, mmu-mir-9769, mmu-mir-98

Transcription factor: Stat1 (signal transducer and activator of transcription 1)
